establishment of protein localization to peroxisome
Xenopus tropicalis, Gene Ontology annotations

The directed movement of a protein to a specific location in a peroxisome.

Identifier: GO:0072663
Synonyms: establishment of protein localisation to peroxisome
Parent terms: is a establishment of protein localization to organelle
Child terms with annotated genes: protein targeting to peroxisome (2); protein import into peroxisome matrix (12); protein import into peroxisome membrane (3)
Aspect: biological process
Evidence codes: IEA electronic annotation

Genes annotated directly (1):
- pex7 (peroxisomal biogenesis factor 7): acts upstream of or within, IEA

Further genes annotated to more specific terms (14):
pex14, pex10, pex19, pex12, pex6, lonp2, pex5l, zfand6, pex5, pex13, pex3, pex26, pex2, pex1
